GO term: response to progesterone
Species: Rattus norvegicus
Database: Gene Ontology annotations
Description: Any process that results in a change in state or activity of a cell or an organism (in terms of movement, secretion, enzyme production, gene expression, etc.) as a result of a progesterone stimulus.
Identifier: GO:0032570
Synonyms: response to progesterone stimulus
Parent terms: is a response to steroid hormone; is a response to ketone
Child terms with annotated genes: cellular response to progesterone stimulus (9)
Aspect: biological process
Evidence codes: IBA biological aspect of ancestor; IDA direct assay; IEA electronic annotation; IEP expression pattern; IMP mutant phenotype; ISO sequence orthology; ISS sequence or structural similarity

Genes annotated directly (68):
- Pdxk (pyridoxal kinase): involved in, IEP PMID:3681477
- Sphk1 (sphingosine kinase 1): involved in, IEP PMID:17164439
- Gjb2 (gap junction protein, beta 2): involved in, IEP PMID:10342836; IEP PMID:8612484
- Gad2 (glutamate decarboxylase 2): involved in, IEP PMID:19855903
- Ncf2 (neutrophil cytosolic factor 2): involved in, IEP PMID:19841131
- Muc4 (mucin 4, cell surface associated): involved in, IEP PMID:9618151
- Tlr4 (toll-like receptor 4): involved in, IEP PMID:18316784
- Erbb4 (erb-b2 receptor tyrosine kinase 4): involved in, IEP PMID:17459743; IEA
- Abcb1a (ATP binding cassette subfamily B member 1A): involved in, IEP PMID:27335130
- Ptger4 (prostaglandin E receptor 4): involved in, IEP PMID:19801535
- Dsg1 (desmoglein 1): involved in, IEP PMID:15530549
- Wbp2 (WW domain binding protein 2): involved in, ISS; ISO
- Nkx2-2 (NK2 homeobox 2): involved in, IEP PMID:19053058
- Cd38 (CD38 molecule): involved in, IEP PMID:14998907
- Fosb (FosB proto-oncogene, AP-1 transcription factor subunit): involved in, IEP PMID:11750070; IEP PMID:12080023
- Rela (RELA proto-oncogene, NF-kB subunit): involved in, IEP PMID:18274644
- Cav1 (caveolin 1): acts upstream of or within, ISO
- Ptn (pleiotrophin): involved in, IEP PMID:9846168
- Gpi (glucose-6-phosphate isomerase): involved in, IEP PMID:1501493
- Ncoa2 (nuclear receptor coactivator 2): acts upstream of or within, ISO
- Ptger2 (prostaglandin E receptor 2): involved in, IEA; ISO
- Ptger3 (prostaglandin E receptor 3): involved in, IEP PMID:19801535
- Gad1 (glutamate decarboxylase 1): involved in, IEP PMID:19855903
- Tspo (translocator protein): involved in, IEP PMID:8201845
- Ramp2 (receptor activity modifying protein 2): involved in, IEP PMID:12801991
- Errfi1 (ERBB receptor feedback inhibitor 1): acts upstream of or within, ISO
- Txnip (thioredoxin interacting protein): involved in, IEP PMID:15047938
- Junb (JunB proto-oncogene, AP-1 transcription factor subunit): involved in, IEP PMID:12080023
- Pgr (progesterone receptor): involved in, IEP PMID:22147012
- Fosl2 (FOS like 2, AP-1 transcription factor subunit): involved in, IEP PMID:12080023
- Tgfb1 (transforming growth factor, beta 1): involved in, ISS; IEA; ISO
- Ccne1 (cyclin E1): involved in, IEP PMID:12810531
- Ccl2 (C-C motif chemokine ligand 2): involved in, IEP PMID:18606702
- Pdxkl1 (pyridoxal kinase like 1): involved in, IEP PMID:3681477
- Socs3 (suppressor of cytokine signaling 3): involved in, IEP PMID:18325991
- Nrg1 (neuregulin 1): involved in, IEP PMID:17459743
- Ncoa1 (nuclear receptor coactivator 1): involved in, IMP PMID:9808623
- Cbr1 (carbonyl reductase 1): involved in, IDA PMID:3796215
- Cbr1l1 (carbonyl reductase 1 like 1): involved in, IDA PMID:3796215
- Tgfb3 (transforming growth factor, beta 3): involved in, ISS; ISO
- Cldn4 (claudin 4): involved in, IEP PMID:19555995
- Oxt (oxytocin/neurophysin I prepropeptide): involved in, IDA PMID:17280592
- Aldh2 (aldehyde dehydrogenase 2 family member): involved in, IEP PMID:8749803
- Fosl1 (FOS like 1, AP-1 transcription factor subunit): involved in, IEP PMID:12080023
- Mbp (myelin basic protein): involved in, IDA PMID:12887683
- Csn1s1 (casein alpha s1): involved in, IBA
- Fos (Fos proto-oncogene, AP-1 transcription factor subunit): involved in, IEP PMID:12080023
- Gabrb1 (gamma-aminobutyric acid type A receptor subunit beta1): involved in, IEP PMID:15834956
- Cbr1l2 (carbonyl reductase 1 like 2): involved in, IDA PMID:3796215
- Srebf1 (sterol regulatory element binding transcription factor 1): involved in, IEP PMID:11278421
- Tlr2 (toll-like receptor 2): involved in, IEP PMID:18316784
- Adrb2 (adrenoceptor beta 2): involved in, IEP PMID:1314813
- Map2 (microtubule-associated protein 2): involved in, IEP PMID:21683086
- Erbb2 (erb-b2 receptor tyrosine kinase 2): involved in, IEP PMID:17459743; IEA
- Hspa8 (heat shock protein family A (Hsp70) member 8): involved in, IEP PMID:9990085
- Pik3r1 (phosphoinositide-3-kinase regulatory subunit 1): involved in, IEP PMID:18752305
- Mif (macrophage migration inhibitory factor): involved in, IEP PMID:17324399
- Vegfa (vascular endothelial growth factor A): involved in, IEP PMID:8344219
- Socs1 (suppressor of cytokine signaling 1): involved in, IEP PMID:18325991
- Dsg2 (desmoglein 2): involved in, IEP PMID:15530549
- C3 (complement C3): involved in, IEP PMID:11566438
- Tgfb2 (transforming growth factor, beta 2): involved in, ISS; ISO
- Tacr1 (tachykinin receptor 1): involved in, IEP PMID:10342838
- Oxtr (oxytocin receptor): involved in, IEP PMID:10856882
- Reln (reelin): involved in, IEP PMID:18625290
- Adh1c (alcohol dehydrogenase 1C (class I), gamma polypeptide): involved in, IEP PMID:18219182
- Bad (BCL2-associated agonist of cell death): involved in, IEP PMID:15941375
- Tyms (thymidylate synthetase): involved in, IEP PMID:9635926

Genes annotated directly: involved in, ISO (4):
Abhd2, Nr1h3, Ube3a, Yap1

Further genes annotated to more specific terms (9):
- Igf1r (insulin-like growth factor 1 receptor)
- Cyp1b1 (cytochrome P450, family 1, subfamily b, polypeptide 1)
- Rhoa (ras homolog family member A)
- Src (SRC proto-oncogene, non-receptor tyrosine kinase)
- Acod1 (aconitate decarboxylase 1)
- Vps54 (VPS54 subunit of GARP complex)
- Igf1 (insulin-like growth factor 1)
- Sox10 (SRY-box transcription factor 10)
- Trerf1 (transcriptional regulating factor 1)
